mmu-miR-6939-3p
Mus musculus, DIANA-TarBase v9

Targets supported by HITS-CLIP (7):
Abca1 Atxn1 Cct5 Gmip Jazf1 Kat14 Upf1
